Organism: Homo sapiens
Source: Gene Ontology annotations
Aspect: cellular component
Evidence codes: IBA biological aspect of ancestor; IEA electronic annotation

Genes annotated directly (2):
- SMARCA5 (SNF2 related chromatin remodeling ATPase 5): part of, IEA
- BAZ2A (bromodomain adjacent to zinc finger domain 2A): part of, IBA

GO term: NoRC complex
An ISWI complex that contains an ATPase subunit of the ISWI family (specifically SNF2H in mammals, which contain two ISWI homologs) and a Tip5 homolog. In mammals, NoRC is involved in regulation of transcription from RNAP I and RNA polymerase III promoters.
Identifier: GO:0090536
Parent terms: is a ISWI-type complex
